Organism: Homo sapiens
Source: miEAA, miRTarBase mature

microRNAs (5):
hsa-miR-124-3p, hsa-miR-132-3p, hsa-miR-324-5p, hsa-miR-9-5p, hsa-miR-96-5p

microRNA set: SNX7
